Gene list: TRBV11-2
Species: Homo sapiens
Database: Enrichr library lncHUB lncRNA Co-Expression
Set type: genes whose expression correlates most with the named gene across public RNA-seq samples
Resource: https://amp.pharm.mssm.edu/lnchub/

Genes (100):
ACAP1, ADA, ADAMTS17, APBB1IP, ARHGAP15, ARHGEF1, ARL5C, ARPP21, BCL11B, C12orf42, C17orf67, CARMIL2, CBFA2T3, CCR9, CD1A, CD1B, CD1C, CD1D, CD1E, CD2, CD247, CD28, CD3D, CD3E, CD3G,
CD4, CD5, CD6, CD7, CD8A, CD8B, CD8B2, CDKN2D, CEP128, CYP2U1, DEF6, DGKA, DNTT, E2F2, ELOVL4, FBXL12, FLT3LG, GMFG, GPSM3, GRAP2, H1-10, HMGB2, ICOS, IL16, IL2RG,
ITK, LAT, LCK, LEF1, LTB, MTRFR, MZB1, NFATC3, OR10R2, OR10T2, PITPNM2, PSMB11, PTCRA, PTPN2, PTPN7, PTPRCAP, PVRIG, RAC2, RAG1, RAG2, RASAL3, RCSD1, RHOH, RNASEH2B, SASH3,
SATB1, SEPTIN1, SH2D1A, SH3TC1, SIRPG, SIT1, SLA, SLAMF1, SMPD3, SNX20, STAG3, STMN1, TBC1D10C, TCF7, TFDP2, THEMIS, TMEM131L, TMIGD2, TRAF3IP3, TRAT1, UBASH3A, VAV1, WAS, ZAP70, ZNF101
